Organism: Sus scrofa
Source: Gene Ontology annotations
Aspect: cellular component
Evidence codes: IBA biological aspect of ancestor; IEA electronic annotation

Genes annotated directly (1):
- RASSF9 (Ras association domain family member 9): is active in, IBA | located in, IEA

Further genes annotated to more specific terms (17):
- AP1M2 (adaptor related protein complex 1 subunit mu 2)
- CLBA1 (clathrin binding box of aftiphilin containing 1)
- AP1S1 (adaptor related protein complex 1 subunit sigma 1)
- AP2B1 (adaptor related protein complex 2 subunit beta 1)
- AP1M1 (adaptor related protein complex 1 subunit mu 1)
- AP1S3 (adaptor related protein complex 1 subunit sigma 3)
- AFTPH (aftiphilin)
- AP1G1 (adaptor related protein complex 1 subunit gamma 1)
- SYNRG (synergin gamma)
- AP1G2 (adaptor related protein complex 1 subunit gamma 2)
- CLTA (clathrin light chain A)
- AP1S2 (adaptor related protein complex 1 subunit sigma 2)
- AP1B1 (adaptor related protein complex 1 subunit beta 1)
- CLTB (clathrin light chain B)
- AP4B1 (adaptor related protein complex 4 subunit beta 1)
- CLTC (clathrin heavy chain)
- SLC18A3 (solute carrier family 18 member A3)

GO term: trans-Golgi network transport vesicle membrane
The lipid bilayer surrounding a vesicle transporting substances between the trans-Golgi network and other parts of the cell.
Identifier: GO:0012510
Synonyms: TGN transport vesicle membrane; trans-Golgi network constitutive secretory pathway transport vesicle membrane
Parent terms: is a transport vesicle membrane; is a Golgi-associated vesicle membrane; is a clathrin-coated vesicle membrane; part of trans-Golgi network transport vesicle
Child terms with annotated genes: clathrin coat of trans-Golgi network vesicle (16); cytoplasmic side of trans-Golgi network transport vesicle membrane (1)
